Cell type: Enteroendocrine cell, Gut
Species: Mus musculus
Database: CellMarker 2.0
Cell Ontology: CL:0000164
Papers: ISX-29 manipulates endocrine progenitor fate revealing conserved intestinal lineages in mouse and human organoids. Molecular metabolism 2020 (PMID 32180555)
Tissue: Gut
Condition: normal

Marker genes (4):
- Gcg (glucagon): experiment (PMID 32180555)
- Nts (neurotensin): experiment (PMID 32180555)
- Pyy (peptide YY): experiment (PMID 32180555)
- Ripk2 (receptor (TNFRSF)-interacting serine-threonine kinase 2): reported as CCK; experiment (PMID 32180555)
